erythrophore differentiation
Rattus norvegicus, Gene Ontology annotations

The process in which a relatively unspecialized cell acquires the specialized features of an erythrophore cell. Erythrophores are pigment cells derived from the neural crest. They contain pteridine and/or carotenoid pigments in structures called pterinosomes or erythrosomes. This gives them an orange to red appearance.

Identifier: GO:0048773
Synonyms: erythrophore cell differentiation
Parent terms: is a pigment cell differentiation
Aspect: biological process
Evidence codes: ISO sequence orthology

Genes annotated directly (1):
- Sod2 (superoxide dismutase 2): acts upstream of or within, ISO
